Organism: Canis lupus familiaris
Source: Gene Ontology annotations
Aspect: cellular component
Evidence codes: IEA electronic annotation

Genes annotated directly (1):
- LAS1L: part of, IEA

GO term: Las1 complex
A four subunit complex, that comprises all the necessary RNA processing enzymes (endonuclease, polynucleotide kinase, and exonuclease) to mediate 'cistronic rRNA transcript ITS2 (internal transcribed spacer) cleavage' (GO:0000448).
Identifier: GO:0090730
Parent terms: is a endoribonuclease complex; is a protein kinase complex; is a exoribonuclease complex; part of cytosol
